GO term: calcium ion sensor activity
Species: Gallus gallus
Database: Gene Ontology annotations
Description: Binding to and responding, e.g. by conformational change, to changes in the cellular level of calcium ions (Ca2+).
Identifier: GO:0061891
Parent terms: is a metal ion sensor activity
Aspect: molecular function
Evidence codes: IBA biological aspect of ancestor; IEA electronic annotation

Genes annotated directly (2):
- EFHB (EF-hand domain family member B): enables, IBA; IEA
- EFHD1 (EF-hand domain family member D1): enables, IBA; IEA

Genes annotated directly: enables, IBA (12):
SYT10, A0A8V1AB59, SYT8, SYT13, SYT7, SYT17, SYT15, SYT1, SYT9, SYT4, SYT6, SYT11

Genes annotated directly: enables, IEA (4):
EFHD2, MICU1, MICU2, MICU3
